Factor: DCP1A (decapping mRNA 1A)
Organism: Homo sapiens
Source: ChIP-Atlas target genes
Method: ChIP-seq peaks within 1 kb of the transcription start site, averaged over public experiments; at most 1,000 genes are listed

Genes ranked by mean peak score (1000):
MTRNR2L2, MTRNR2L8, SRSF7, ZBTB4, POLR2A, WDR74, H4C15, H4C14, CITED2, DRG2, AFF1, FSCN1, GLUL, PIK3R3, HEXIM1, POLDIP3, ZBTB37, ZNFX1, SLC1A5, HNRNPH1, TOB1, EEF1A1, PRDX1, FAM53C, CDC25C,
GADD45B, ID2, RPS27, SRSF2, MFSD11, MTRFR, ADM, UBB, H4C11, ZNF624, DDIT4, HSP90AB1, ZNF18, ADAMTS1, RHOB, RPS12, NXF1, HSPA1B, ZSWIM7, TTC19, SOX4, FUS, EIF4G2, TFRC, FAM43A,
BTG1, PLK2, PMAIP1, COX10, IER5, CALM2, RBMX, TTI2, NCOR1, H2AX, MAT2A, DDX3X, AMD1, RSRP1, PNP, TMEM242, MED9, SLC7A5, TUBA1C, SRSF5, BRD2, RGS2, POLR3D, OAT, ARL6IP1,
JUN, SIRT4, JPT1, EIF4A2, HSPA8, TUBD1, RPS6KB1, TLE4, ITPR1, RPL5, INTS6, H4C12, DCP1A, GPHRB, MAP3K3, EIF2D, H2AZ1, GPHRA, DNAJB1, HSPA5, UBC, C12orf57, RPLP1, NOB1, H3-3B,
SOD1, DCAF8, HES1, SPTAN1, NUFIP2, KITLG, TVP23C, NEU1, CYCS, BAIAP2, SLC16A1, MYLIP, SNAI1, SCO1, ADPRM, PCTP, SLC3A2, RGS16, PEX3, ING1, ADAT2, POLR1F, PCDH9, ID4, TRA2B,
PCDH10, NUF2, TAF12, ASH1L, SLFN11, NFKBIZ, NBPF1, POLR2J3, MYC, SGK1, CALM1, TENT5C, DYNLL1, ZNF286A, BRK1, DDX5, DDIT3, IKZF5, ACADSB, VAMP1, PARK7, INTS2, NUP62, IL4I1, ATF5,
H3C15, H3C14, RPL6, NET1, SPC24, CADM1, COPS3, XKR9, LACTB2, UAP1, TRIM16, HNRNPA2B1, FOS, CBX3, S100A13, SEPHS2, GADD45G, POU2F3, ELAC2, CCND1, GBA1, UCHL1, MDM2, UBE2S, SRSF6,
TM2D1, ACSL3, SLC20A1, CSRNP2, SFPQ, EFNB1, BTG2, TATDN3, NSL1, GADD45A, PACSIN2, BAMBI, TBX3, ATR, P4HA1, RND3, CLTC, SIKE1, TRMT11, PTDSS1, MTERF3, BPGM, TMEM41A, TTC4, H1-4,
SUMF1, HNRNPAB, DNAJC25-GNG10, DNAJC25, RPL10, NASP, DNAJB4, CABYR, TVP23B, H3C2, DGAT1, CZIB, TARS3, CTNNB1, RPL3, EGLN3, NFU1, TRAF7, CEBPA, TUBA1B, RPL28, PPP1R15A, CKS2, SLC38A2, NABP1,
MAFB, TUFT1, MTF2, LRRC37A3, SMOC1, TSEN15, TNFSF9, CCNL1, SLC25A4, CDKN1A, S100A1, PANK1, ATP5F1B, CLSPN, KLF6, TNFRSF10D, HMGCL, RPL11, PRMT2, H2BC11, H2AC11, C19orf48P, USP47, TSPYL2, DBR1,
ZFAND5, EIF4A1, SDCBP, PEMT, ID1, B2M, SLC19A2, ALDH7A1, TRAF6, RAG1, MTHFD2, IER5L, H2AC19, H2AC18, GID4, ATPAF2, SAP18, H4C3, RPS4X, RPL12, LRSAM1, HSP90AA1, DTD2, TRIM25, ANKRD36,
OTUD7B, GTF2B, WDR11, SREBF1, POLR3E, H2BC21, H2AC21, H2AC20, RPL15, PSAP, NKIRAS1, SERTAD1, MTMR2, GTF2H2C_2, TTC17, RPL22L1, RPL10A, RBM7, PPM1D, PKM, FOXO3B, DR1, C11orf71, NUCLEOLIN, YWHAQ,
RRM2, NDUFAF3, IMPACT, GTF2H2C, DALRD3, TPI1, MDM4, HEXB, ZNF92, THOC3, IMPDH2, DNAJC9, GNPAT, FSAF1, CCDC88A, RPAP2, GLMN, MAP2K4, RPS24, ZFP36L1, FLCN, KPNA2, ANAPC5, MAPK1IP1L, LIN9,
H2BC12, H2AC12, RPLP0, MRPS35, H1-2, WSB1, G3BP1, ZBED8, TCTA, RHOA, EPHA4, C21orf91, TMSB10, SCAMP3, POR, NCSTN, COPA, NECAP2, KCNH1, MTG1, CRLS1, STMP1, STK17B, NR3C2, ANO10,
ABHD5, ZNF425, ZNF398, RPS20, MOB4, KDM1A, HNRNPA1, CBX5, XPO5, POLH, RABGGTB, FER, WDR43, GTF2H2, H3C13, AP3S2, THADA, ICE2, FBXO22, NUDT4, GTF2A1, RPL31, PAX3, FTL, ZC3H10,
NPPC, ATF3, LYPLAL1, RABIF, MRPL44, NCBP3, VDAC3, SMIM8, RSAD1, ANP32E, HMGB2, PCNA, H2BC26, H2AC25, TMEM183A, PGM2, IPO13, GTF2H3, EIF2B1, BLTP3B, EEF2, NDUFB1, CPSF2, ERN1, COX20,
COA6, AKIRIN2, WDR47, TAF8, STC2, SLC5A3, MRPS6, MPI, MRPL10, LRRC46, DPH5, DNAH14, PSMA2, MRPL32, FAM133B, SLTM, AASDH, NME1-NME2, NME1, GATA2, TGDS, PPIA, CCSER1, AMACR, SHMT1,
MRPS33, NOLC1, STK17A, ABCD4, LDHA, OIP5, NUSAP1, SMARCD2, IPO9, YAE1, MTCH2, PMP22, RIOK1, CAGE1, TCP1, MRPL18, LSM5, CSNK1G3, POLR1E, ERRFI1, HBEGF, COQ8A, BFAR, TAF4B, MND1,
KDM4A, DKK1, RCC1, TUBA1A, TRIT1, DUSP1, ZMAT3, PYURF, PIGY, HERC3, SACK1D, FAM227B, DTWD1, RPS8, LRCH4, FBXO24, ZNF76, ZNF248, ATP5PO, MRPL40, HIRA, FOXO3, XPR1, SEC61G, HEATR6,
LATS1, H2AZ2, BCAR3, SUCO, OSBPL9, H2BC5, UHMK1, TPM3, HEATR5A, NOCT, VEGFA, SLC44A1, SLC25A3, PDHX, HUS1, APIP, RLF, TBCCD1, SOD2, SLC24A1, POLR3B, INTS14, USP42, PBLD, HNRNPH3,
TOB2, RPL32, RPL13A, KANSL2, MRS2, GTF3C6, IFRD1, ATP1B1, TMBIM6, KCTD13, KPNA5, ROBO1, LRRC59, ARL15, TACO1, TIGD1, EIF4E2, APPBP2, SDHD, SDHC, NAT10, RPL24, NDUFAF6, NDRG1, PAF1,
TIMCC, ELK4, SRSF3, JAGN1, PCNX4, GLS, AARS2, MATCAP2, ACBD3, RXYLT1, KLHL20, ZNF397, RFC5, PRKACB, RASL11B, STX8, SDE2, RAB5IF, CFAP52, RLIG1, TTC13, TPR, RNF149, ODR4, NUP133,
GARS1, NUP205, GOSR2, CENPV, TK1, TERF1, SESN2, CDC73, SKP1, WASL, SP2, SEC24B, NUDT4B, DRC8, ZNG1E, ZNG1C, ZNF26, STXBP3, HSPE1-MOB4, HSPE1, HSPD1, RPL7A, MED22, HSP90B1, HIF1A,
ABCC5, UBE2N, RPL37A, NOTCH2NLC, MKS1, PON2, PITRM1, HYCC1, EPHA7, YWHAG, PM20D2, PKN2, PFKFB3, BAG2, RSPH3, DDX59, STIP1, LMAN1, DRG1, FAM156B, FAM156A, VPS33A, DNAJC30, BUD23, TBC1D22A,
PLEKHM3, FBXO5, DYRK3, RPL41, RPL23, COXFA4, GPR180, COX18, CCT2, ZNF621, DENND6A, CYRIB, UBN2, RBM28, RAB11A, ISL1, ZNF670, SPDL1, GRPEL2, ERO1B, WDFY1, ASAH1, WASHC4, RPS3A, IPO7,
FEM1C, APC, TMBIM4, H2BC14, H2AC14, ALG6, LYST, SUMF2, FOCAD, BCAS2, TMX4, SLC30A9, ADRB2, ZWILCH, SCLT1, RPL4, POLR2C, IDI1, C4orf33, PSMD8, PNRC1, MTAP, LRRFIP2, ATL2, ATG16L2,
TBC1D31, SRD5A3, FLRT3, HERPUD1, TBCC, CTH, BICRAL, NSFL1C, SFR1, NUP42, DESI2, ADPRS, RRP9, PARP3, CDC42EP3, TANGO6, RETSAT, PPA1, RIMOC1, ZNF25, YTHDF3, DIP2A, HS3ST3B1, EXO1, UGP2,
TRAFD1, TNPO1, PARP1, CD164, NUP188, DOLK, ANGEL2, WDR4, TAGLN2, NDUFA12, UQCC5, KNTC1, RMDN2, MTR, KLF5, GCH1, NDST2, FAF1, WRAP53, TRIM37, TP53, LARS2, RPS26, PPP1R15B, CTSC,
GTPBP10, GOLGA1, GEMIN8, NPM1, KIZ, HNRNPC, FAM161B, COQ6, CHMP7, SRCAP, LOC730183, GSTK1, ZNF714, MRPL53, GLG1, CMTM7, B4GALT4, KLF10, CEP126, RBM12B, GMNN, EPB41L5, ZSCAN30, ZNF143, VAMP4,
USP4, UCK2, STRADA, METTL5, VCL, UBL7, SHISA2, TAF1D, PSMD12, PRKAB2, OSR2, LUC7L2, GNPNAT1, CHD1L, C9orf85, BKGD, ABHD17B, ABHD12, EIF3A, CCNC, ARL4A, ZC3H8, USP45, DNAJA1, CHRNA5,
APTX, AGA, ZNF875, TXLNG, TBK1, KIF5B, KAT7, GRPEL1, TFAM, MRPL3, DNAJC10, CBX1, ATP5IF1, ASNSD1, ASDURF, ZDHHC3, UBAP2L, FASTKD4, NT5DC1, MSTO1, H4C1, H3C1, EXOSC7, LTAP1, ARHGAP19,
STEAP1B, SPECC1L, PUM1, RNF141, GPATCH3, AP1AR, ZC3H15, RAI1, PEX2, KIAA1191, FAABTP, RPS15A, RPL9, MRPS14, LIAS, H1-10, COA1, ADCK5, MAD2L1BP, ETNK1, NOPCHAP1, ATRX, OPA1, NOTCH2, NMNAT1,
NBN, LZIC, KIF18B, DEPP1, VIM, RWDD1, RPS6, PPA2, EEF1AKMT4-ECE2, EEF1AKMT4, AMZ2, ALG3, PSMA5, TXN, CRBN, TMEM106B, TIMP3, ST7L, SMIM12, PPP1R2, ESYT2, CAPZA1, ADORA2B, GTF3C5, ETS1,
ATAD2, ZBTB26, STT3B, PIGC, LIMS1, YIPF6, LEMD3, FBXW11, DENND2B, CFL1, ADAM17, TSACC, PRPH, OSBPL3, GCFC2, CSKMT, CCT3, C11orf98, ZNF391, XPA, NUB1, IQCH, GUF1, BCKDHB, AAGAB,
YY1AP1, YWHAE, TOP3A, STRAP, SMCR8, SLF1, RPL36AL, MGAT2, KIAA1958, KIAA0825, GATA6, DAP3, COMMD8, HSDL2-AS1, B4GALT3, ASF1B, TIAL1, RPL19, RBM34, NOP2, KIF22, GFPT1, ARF4, ZNF326, TIMM44,
TGOLN2, SLC7A6OS, PRMT7, PIGK, HNRNPU, STX12, LRPAP1, TXNDC15, SPTSSA, SNRPD1, PIGH, PGRMC1, IFNAR1, MRPL39, FBXW2, ERCC6L2, COX6A1, TLR5, SLC35B3, RIDA, POP1, PDIA3, ENO1, DBT, BSG,
ATG5, SARAF, IPO4, ERLIN1, AKIRIN1, SRPRB, MCUR1, GEMIN2, ANKAR, ACER2, SSBP1, RPL7, RDH10, PTPA, HLA-E, FAM162A, CRAT, MIX23, TMEM50B, TMED4, RPS27L, NDUFA10, USP15, SNX11, SDHB,
RNF216, PARL, MACIR, H3-3A, GBF1, GARIN5A, EMC10, BZW2, ANKMY2, PCID2, NUP54, LOC100287896, LIPT2, CUL4A, AZIN1, AKR1B1, NDEL1, CNIH4, CALR, WDR75, USP1, SNTB2, REV3L, PRRG2, PRRC2B,
NOSIP, EMSY, AURKB, ARHGEF7, VCPKMT, TOP1, SIPA1L1, RINT1, SLC25A5, RBBP6, PYGO2, PTPN2, NSDHL, MYOM2, LOC101928120, GATAD2A, ECI1, CETN2, KRABD5, UROD, TOP3B, RPF1, HECTD3, UTP3, SAAL1,
PIK3R1, DISP3, CHRNA7, ZC3H14, MECR, MISO1, AHI1, ADSS2, RCC1L, PPIE, MCU, HPS5, GTF2H1, PWP1, H3C10, GOPC, CPSF6, BLOC1S6, DIABLO, ANLN, TSFM, EIF2AK1, FBXO42, TSLIG3B, UMPS
